# Recurrent meningitis

Organism: Homo sapiens
Source: DisGeNET, all sources
Class: Disease or Syndrome

Score 0.1 to 0.3 (3):
C5, CFI, PIGT

Score below 0.1, mostly text-mined (3):
CSF2, LAMC2, C7

UMLS: C0746495
